Gene set: embryonic development variant WBPhenotype:0000749
Species: Caenorhabditis elegans
Database: WormEnrichr library RNAi Phenotypes WormBase 2018
Set type: genes associated with a phenotype

Genes (23):
abi-1, abtm-1, acs-1, arx-2, arx-6, arx-7, ccf-1, cki-1, epi-1, evl-20, frk-1, gex-2, inx-3, lam-3, let-502, mex-3, mex-5, mex-6, par-5, skn-1, spl-1, spn-4, top-1
